# Menetrier disease

Organism: Homo sapiens
Source: Enrichr library Rare Diseases AutoRIF ARCHS4 Predictions
Set type: genes associated with a disease
Resource: https://amp.pharm.mssm.edu/geneshot/

Genes (200):
GRN SCAF1 MYO5B C8A RRBP1 GNB2 ADH1C UNC93B1 ANXA11 SEPTIN9 ABCD1 C8B SERINC2 SLC12A7 EPS8L2 FUT3 CTSH FCGBP CTSZ POR CCL15-CCL14 NR1I2 SZRD1 PARP10 H6PD
CGN CLDN7 APH1A PAH CYP4F2 C1QA ST14 SPHK1 KLF5 TNIP1 TPCN1 SQOR OTC INF2 CAPN1 MAN2B1 PRR15L AP1B1 MAPKAPK2 C1QC MST1R NOP9 RNF19B ITIH1 CD68
CREG1 ZC3H12A ENTPD8 NAGLU ELMO3 LASP1 WDR81 KRT20 CERS2 STEAP3 MBL2 CYP27A1 ARHGEF16 RAB20 SELENOP TMEM259 SRC PACSIN2 SLCO2B1 C2 SMG5 CES2 PPARD ZDHHC5 SLC39A7
TRIM25 NECTIN2 TMBIM1 AGPAT3 SLC4A2 PLEKHM2 KIAA2013 NR1H4 CAPNS1 CTDSP1 KCNQ1 ESRRA TNFRSF14 SEC61A1 CYFIP1 LGALS3BP TMEM127 FABP1 CLCN7 LRP10 TSPAN8 MISP SLC38A10 NFKB2 GPA33
MVP LGALS9 TAOK2 RUSF1 GRINA CYP4F12 AKT1 ARHGEF10L SPSB1 MGAT1 RNPEP ANPEP FURIN GRAMD4 TRIP10 CORO1B IL13RA1 MLEC ICAM1 MYH14 SEPHS2 ALDH4A1 KHNYN UPF1 TICAM1
B3GNT3 AKR7A3 SLC2A2 CANT1 TJP2 CLRN3 BCL3 PCK2 HEXB ARHGEF11 FCGRT PLCB3 PNPLA6 RAB5C GAA PLXNB2 HNF4A SDF4 P4HB ASL USF2 ACP2 RXRA ANAPC2 C4A
MYO1D MAT1A KHK PCK1 LAMP1 CLDN23 MOGAT2 INPPL1 GNA11 EPHX1 LRP5 MGAT4B GAK PPP6R1 ACADVL TMEM63B GLYCTK SBNO2 SEC16B FAM120A FAM3D PHRF1 TBC1D2B TOM1 NUCB1
NBL1 DNM2 CTSB SLC15A3 CFB MOGS EPS8L3 TMEM54 CEBPB ACSL5 MYO9B ISY1-RAB43 MINK1 CAPN5 CTSD TGOLN2 RAB35 FBRS NAT2 CLUH ITIH4 OGFR UGT2B7 CHMP4B LGALS4
